# protein processing involved in protein targeting to mitochondrion (GO:0006627)

Organism: Drosophila melanogaster
Source: FlyEnrichr library GO Biological Process GeneRIF Predicted zscore
Set type: genes predicted for the term from their co-expression with genes already linked to it

Genes (41):
kuz, Mkp3, mTerf3, Wwox, Psn, p115, TBPH, Shc, CaBP1, trsn, Taf10, Exo84, Arp3, Pat1, Dark, CG5961, Sec6, Eb1, boca, sqh, Zfrp8, Jra, nac, mora, cindr,
brn, Vps2, EndoGI, Septin2, Rab2, drk, Gtpx, Pabp2, spi, Ppt1, asrij, Cdk5, Rac1, CycY, PolG2, su(f)
